# FG syndrome

Organism: Xenopus tropicalis
Source: Alliance of Genome Resources disease annotations
Evidence codes: IEA electronic annotation

A syndrome characterized by retardation, hyperactivity, hypotonia, broad thumbs, big first toes and a characteristic facial appearance including macrocephaly and has an X-linked recessive inheritance pattern.

Associated genes (2):
- cask (calcium/calmodulin-dependent serine protein kinase (MAGUK family)): implicated via orthology, IEA based on CASK (Hsa)
- med12 (mediator complex subunit 12): implicated via orthology, IEA based on MED12 (Hsa)

Identifier: DOID:14711
Synonyms: FGS; Keller syndrome; OKS; Opitz-Kaveggia syndrome
Parent terms: is a X-linked recessive disease; is a imperforate anus; is a syndrome; is a Constipation; is a Agenesis of Corpus Callosum; is a Muscle Hypotonia; is a X-Linked Intellectual Developmental Disorders
